lymphoproliferative syndrome
Rattus norvegicus, Rat Genome Database disease ontology annotations

A primary immunodeficiency disease characterized by immune dysregulation typically after viral infection, usually associated with Epstein-Barr viral infection.

Identifier: DOID:0060704
Synonyms: combined immunodeficiency due to ITK deficiency; Duncan's syndrome; Duncan disease; EBVS; Epstein Barr Virus Induced Lymphoproliferative Disease In Males; Epstein Barr Virus Infection, Familial Fatal
Parent terms: is a primary immunodeficiency disease; is a lymphatic system disease; is a Immunoproliferative Disorders
Child terms with annotated genes: lymphoma (1703); X-linked lymphoproliferative syndrome 1 (1); X-linked lymphoproliferative syndrome 2 (1); lymphoproliferative syndrome 1 (1); lymphoproliferative syndrome 2 (2); lymphoplasmacytic lymphoma (7); X-linked immunodeficiency with magnesium defect, Epstein-Barr virus infection, and neoplasia (1); Castleman disease (8); sarcoidosis (65); agammaglobulinemia (54); plasmacytoma (6); autoimmune lymphoproliferative syndrome (8); infectious mononucleosis (8); Granuloma (32); Macrophage Activation Syndrome (3); Immunoblastic Lymphadenopathy (4); Lymphangiomyoma (19); NATURAL KILLER CELL ENTEROPATHY (13); Lymphoproliferative Syndrome 3 (1); multiple myeloma (163)
Further genes annotated only to more specific terms: 1805
Evidence codes: ISO sequence orthology

Genes annotated directly (18):
- B2m (beta-2 microglobulin): ISO PMID:16282467; ISO PMID:9067691
- Ccl22 (C-C motif chemokine ligand 22): ISO from CTD PMID:35534561
- Ctla4 (cytotoxic T-lymphocyte-associated protein 4): ISO from ClinVar PMID:25741868
- Fas (Fas cell surface death receptor): ISO PMID:15148335; ISO from ClinVar PMID:18948840 | susceptibility, ISO PMID:7539157
- Flt3 (Fms related receptor tyrosine kinase 3): ISO PMID:15718420
- Ifng (interferon gamma): ISO from CTD PMID:22617429
- Il17a (interleukin 17A): ISO from CTD PMID:22617429
- Klrk1 (killer cell lectin like receptor K1): disease progression, ISO PMID:22105417
- Ncr1 (natural cytotoxicity triggering receptor 1): disease progression, ISO PMID:22105417
- Pik3cd (phosphatidylinositol-4,5-bisphosphate 3-kinase, catalytic subunit delta): ISO from ClinVar PMID:24165795
- Plaa (phospholipase A2, activating protein): ISO from ClinVar PMID:16199547
- Sh2d1a (SH2 domain containing 1A): ISO from CTD PMID:10229804; ISO from ClinVar PMID:10898506
- Slc11a1 (solute carrier family 11 member 1): ISO PMID:16734634
- Stat3 (signal transducer and activator of transcription 3): ISO PMID:22859607
- Tap2 (transporter 2, ATP binding cassette subfamily B member): susceptibility, ISO PMID:10560675
- Tbce (tubulin folding cofactor E): ISO from ClinVar PMID:16199547
- Ung (uracil-DNA glycosylase): ISO from ClinVar PMID:25741868
- Xiap (X-linked inhibitor of apoptosis): ISO from CTD
